transepithelial water transport
Bos taurus, Gene Ontology annotations

The directed movement of water (H2O) from one side of an epithelium to the other.

Identifier: GO:0035377
Parent terms: is a water transport; is a epithelial fluid transport
Aspect: biological process
Evidence codes: IEA electronic annotation; ISS sequence or structural similarity

Genes annotated directly (4):
- SLC5A1 (solute carrier family 5 member 1): involved in, IEA
- A0AAF6YHR7: involved in, IEA
- CFTR (CF transmembrane conductance regulator): involved in, ISS
- AQP1 (aquaporin 1): involved in, ISS
